Gene set: Thin Myometrium MP:0008257
Species: Mus musculus
Database: Enrichr library MGI Mammalian Phenotype Level 4 2024
Set type: genes associated with a phenotype
Resource: http://www.informatics.jax.org/

Genes (9):
- Cyp19a1 (cytochrome P450, family 19, subfamily a, polypeptide 1)
- Fancl (Fanconi anemia, complementation group L)
- Kpna1 (karyopherin subunit alpha 1)
- Lhcgr (luteinizing hormone/choriogonadotropin receptor)
- Meox2 (mesenchyme homeobox 2)
- Npc1 (NPC intracellular cholesterol transporter 1)
- Npr2 (natriuretic peptide receptor 2)
- Pax8 (paired box 8)
- Wnt7a (WNT family member 7A)
